Organism: Homo sapiens
Source: Harmonizome dataset PhosphoSitePlus Substrates of Kinases
Set type: kinase
Association: substrate-kinase associations from low-throughput or high-throughput phosphoproteomics data
Measurement: association by data aggregation

Genes (1):
BANF1

Gene set: VRK3
vaccinia related kinase 3. This gene encodes a member of the vaccinia-related kinase (VRK) family of serine/threonine protein kinases. In both human and mouse, this gene has substitutions at several residues within the ATP binding motifs that in other kinases have been shown to be required for catalysis. In vitro assays indicate the protein lacks phosphorylation activity. The protein, however, likely retains its substrate binding capability. This gene is widely expressed in human tissues and its protein localizes to the nucleus. Alternative splicing results in multiple transcripts encoding different isoforms. [provided by RefSeq, Jul 2008] (NCBI Entrez Gene Database, 51231)
Link: http://www.ncbi.nlm.nih.gov/gene/51231
